zinc ion sequestering activity
Macaca mulatta, Gene Ontology annotations

Binding to a zinc ion to prevent it from interacting with other partners or to inhibit its localization to the area of the cell or complex where it is active.

Identifier: GO:0140486
Parent terms: is a metal ion sequestering activity
Aspect: molecular function
Evidence codes: IEA electronic annotation

Genes annotated directly (1):
- SLC39A4 (solute carrier family 39 member 4): enables, IEA
